Organism: Homo sapiens
Source: ChEA3 tissue library, adipose
Content: genes co-expressed with the factor in samples of this tissue

Co-expressed genes (300):
NT5DC1, CXXC4, LRRC77P, TNNI3K, PAIP2, MED4, MAL2, MKKS, IK, MRPS31, SYNJ2BP, MTRF1L, KCNJ8, TMEM139, AC090958.5, ANKRD20A17P, SSPN, PGCKA1, ATP8A2P1, IMMP1L, RP11-113D6.10, GUCY2C, CIBAR1, THUMPD3, ACOT6,
ZNF22, ZNF211, BEND7, TMEM254, TMEM260, RP11-255H23.2, MEI4, UGT2B4, HNRNPCP7, PSMD7, ZNF596, PLGLB1, NINJ2, AGAP4, CHMP4A, HCAR3, NUDT9, HCAR2, PZP2P, ULK4P1, BTBD3, NKAPP1, CYP2U1, OR7E13P, ZNF337,
IFT70A, AC068279.3, BP-21264C1.1, CRISPLD1, AKTIP, AP003419.11, ACSM5, SPAAR, BP-2189O9.2, KLRA1P, SAA2-SAA4, LGALS8, PGGT1B, VXN, OBI1, OSGEPL1, ZNF137P, IFT70B, MCMDC2, GABARAPL1, ZNF550, CCPG1, C10orf143, RBM48, EHHADH,
SNCAIP, COX20, RHBDL2, C1QTNF9, JHY, SSUH2, RP11-163E9.2, ACYP2, PIP5K1B, KCNE3, FBXO25, INTS12, RNASE4, BBOF1, ATP6AP1L, CPO, SAA1, RP11-755J8.1, ZNF160, SETMAR, AAMDC, SPOPL, RP11-295P9.13, ABCB4, MEF2C,
ZNF564, RFESD, NOS2, ST13, ANKRD6, PGR, ULK4P3, NAALAD2, SMIM10L2A, EBAG9, HCG27, RPS6KB1, CDK3, SEC16B, SLC30A5, ZFP92, AMZ2, SEC22B, CAVIN2, LRRC37A6P, DCUN1D2, ERMAP, CWC15, CBY1, UBE2L3,
BMS1P3, KIAA0040, GOLGA8M, XXBAC-BPG181B23.6, ADRB3, LRRC37B, SAPCD1, CFAP44, MYO1H, NAB1, ZNF525, KIZ, UBE2L5, PRPF18, RP4-777O23.3, FAM184A, CYP4F60P, CKS1B, CTD-2649C14.1, KIF28P, SNAPC5, DIS3L, APIP, CALCB, LRRC37BP1,
MRPL35P2, SMAD1, SERTAD4BP, IFT38, CIMIP6, ANKRD18DP, SCN2A, WEE2, CELF6, RP1-302G2.5, RNF14, OR2C3, GOLGA8H, CREB1, OGFRL1, ABCC6P1, SH3BP5, UBXN8, ZNF702P, HSPA12A, OR7E28P, RAB28P5, MRPS6, OCIAD1, TSPAN3,
ANKRD18A, STAU2, RP11-159D12.5, ZNF608, HDHD2, ORC3, RP11-392E22.9, RP11-903H12.5, ADAM20P1, RP13-33H18.1, ZNF529, ANOS1, SLC25A16, RP13-512J5.1, KRABD4, TMC7, DET1, TIMM9, ZNF174, ANKRD20A4P, ANG, C21orf91, RP11-33B1.1, ZNF154, LAP3,
RP11-551L14.8, GJA5, GFOD3P, RP11-369J21.13, AC007875.2, ST7, RXYLT1, ZNF839, ZNF256, FBXW10B, DDX19B, PTPRQ, XX-CR54.1, RAB40B, RP11-141C7.2, AC005154.7, ZFP90, RP11-266K4.1, ERLEC1P1, RPL23AP87, ZNF181, GPN1, RAB18, POLR1HASP, DNAJC27,
ZNF600, ERVK3-1, SMIM8, RPS3AP34, GABARAP, BPHL, MT1DP, SMIM26, RP11-128B16.5, FXYD6, RPAIN, NFATC3, PPIEL, LNX1, NUP210P3, ZNF727, PCTP, GLYAT, HIBADH, FAM238B, ZNF204P, IL2RA, TMEM128, SDHC, CFAP70,
FAM149B1, RP11-322E11.6, AC018804.6, RBM4B, CTB-167G5.6, MS4A15, HSD3BP4, PIGBOS1, SPATA9, CTXND1, RGS5, CALM1, RP11-763B22.7, ZNF540, OR8T1P, SIGLEC6, TMEM265, RP11-345F18.1, CDADC1, ZNF615, LRRC7, PEX5L, RPL23AP1, OXCT1, KLHL5,
RP11-119D9.4, EOLA1, RP11-6L6.2, CCDC121, RP11-17M15.2, PRSS51, ZNF57, SYNM, MDP1, VPS11, MOSMO, RP11-248C1.3, CAPN3, NMNAT3, RP11-108M9.5, RP11-574E24.3, RAD17, XPA, ATOSA, AGAP9, RP11-1023L17.1, RFPL3S, RP3-461F17.3, CDYL2, NBEAP3

Transcription factor: ZNF415 (zinc finger protein 415)
